# TG(22:1(13Z)/20:4(8Z,11Z,14Z,17Z)/o-18:0)

Organism: Homo sapiens
Source: Harmonizome dataset HMDB Metabolites of Enzymes
Set type: metabolite
Association: protein-metabolite associations by manual literature curation
Measurement: association by literature curation

Genes (34):
- PNLIP (pancreatic lipase)
- LIPA (lipase A, lysosomal acid type)
- CES1 (carboxylesterase 1)
- PNPLA4 (patatin like domain 4, phospholipase and triacylglycerol lipase)
- DGAT2 (diacylglycerol O-acyltransferase 2)
- MGLL (monoglyceride lipase)
- APOE (apolipoprotein E)
- LIPF (lipase F, gastric type)
- CD36 (CD36 molecule (CD36 blood group))
- PNPLA3 (patatin like domain 3, 1-acylglycerol-3-phosphate O-acyltransferase)
- LPL (lipoprotein lipase)
- PNLIPRP1 (pancreatic lipase related protein 1)
- APOA5 (apolipoprotein A5)
- CPT1A (carnitine palmitoyltransferase 1A)
- MTTP (microsomal triglyceride transfer protein)
- APOA1 (apolipoprotein A1)
- CPT1B (carnitine palmitoyltransferase 1B)
- MOGAT3 (monoacylglycerol O-acyltransferase 3)
- LIPC (lipase C, hepatic type)
- P4HB (prolyl 4-hydroxylase subunit beta)
- CPT2 (carnitine palmitoyltransferase 2)
- CETP (cholesteryl ester transfer protein)
- SLC27A1 (solute carrier family 27 member 1)
- APOC3 (apolipoprotein C3)
- LIPG (lipase G, endothelial type)
- APOA4 (apolipoprotein A4)
- CEL (carboxyl ester lipase)
- DGAT1 (diacylglycerol O-acyltransferase 1)
- PLB1 (phospholipase B1)
- APOB (apolipoprotein B)
- LIPE (lipase E, hormone sensitive type)
- PNLIPRP2 (pancreatic lipase related protein 2 (gene/pseudogene))
- MOGAT2 (monoacylglycerol O-acyltransferase 2)
- MOGAT1 (monoacylglycerol O-acyltransferase 1)

Link: http://www.hmdb.ca/metabolites/HMDB51849
